mitochondrial matrix
Homo sapiens, miEAA, miRPathDB GO Cellular component mature

microRNAs (3):
hsa-miR-615-3p, hsa-let-7b-5p, hsa-miR-16-5p
